BIOCARTA_SLRP_PATHWAY
Rattus norvegicus, MSigDB C2, Enrichment Map gene sets

Note: members projected from human orthologs

Genes (6):
- Dcn (decorin)
- Bgn (biglycan)
- Kera (keratocan)
- Epyc (epiphycan)
- Lum (lumican)
- Fmod (fibromodulin)
